Organism: Bos taurus
Source: Gene Ontology annotations
Aspect: cellular component
Evidence codes: IBA biological aspect of ancestor

Genes annotated directly (1):
- ARC (activity regulated cytoskeleton associated protein): is active in, IBA

GO term: virus-like capsid
A protein coat that surrounds nucleic acid to form a structure similar to a virus capsid. Virus-like capsids are non-infectious and are encoded by endogenous (non-viral) genes. Fly and tetrapod Arc (ancestrally-related to retrotransposon Gag) are examples of proteins that can self-assemble into capsid-like structures which encapsulate Arc mRNA and mediate the intercellular transmission of RNA.
Identifier: GO:0170047
Parent terms: is a cellular anatomical structure
